Organism: Mus musculus
Source: miEAA, miRTarBase mature

microRNAs (1):
mmu-miR-425-5p

microRNA set: Nsmce4a
